microRNA set: DNA-binding transcription factor activity (GO:0003700)
Species: Mus musculus
Database: miEAA, GO Annotations indirect mature

microRNAs (481):
mmu-miR-1195, mmu-miR-201-5p, mmu-miR-344d-3p, mmu-miR-211-5p, mmu-miR-124-3p, mmu-miR-3082-5p, mmu-miR-615-3p, mmu-miR-452-5p, mmu-miR-351-5p, mmu-miR-142a-3p, mmu-miR-302d-3p, mmu-miR-335-5p, mmu-miR-1954, mmu-miR-1191a, mmu-miR-344e-3p, mmu-miR-543-3p, mmu-miR-3065-5p, mmu-miR-495-3p, mmu-miR-210-3p, mmu-miR-3475-3p, mmu-miR-760-5p, mmu-miR-448-3p, mmu-miR-451a, mmu-miR-1903, mmu-miR-125b-1-3p,
mmu-miR-301b-3p, mmu-miR-703, mmu-miR-30b-5p, mmu-miR-490-3p, mmu-miR-690, mmu-miR-883b-5p, mmu-miR-30c-5p, mmu-miR-1843b-5p, mmu-miR-362-3p, mmu-miR-122-5p, mmu-miR-342-3p, mmu-miR-1896, mmu-miR-758-3p, mmu-miR-1952, mmu-miR-145a-5p, mmu-miR-31-5p, mmu-miR-466f-3p, mmu-miR-21a-5p, mmu-miR-429-3p, mmu-miR-1969, mmu-miR-23b-5p, mmu-miR-291a-5p, mmu-miR-1194, mmu-miR-5127, mmu-miR-592-5p,
mmu-miR-17-3p, mmu-miR-410-3p, mmu-miR-18b-5p, mmu-miR-3102-3p, mmu-miR-149-5p, mmu-miR-302a-3p, mmu-miR-297b-5p, mmu-miR-3110-5p, mmu-miR-499-5p, mmu-miR-148b-3p, mmu-miR-3113-5p, mmu-miR-128-3p, mmu-miR-202-5p, mmu-miR-3470b, mmu-miR-185-5p, mmu-miR-223-3p, mmu-miR-190a-5p, mmu-miR-7018-5p, mmu-miR-425-5p, mmu-miR-683, mmu-miR-23b-3p, mmu-miR-3098-3p, mmu-miR-205-5p, mmu-miR-20a-5p, mmu-miR-670-5p,
mmu-miR-3101-5p, mmu-miR-30d-5p, mmu-miR-1264-3p, mmu-miR-218-5p, mmu-miR-669i, mmu-miR-3069-3p, mmu-miR-721, mmu-miR-297b-3p, mmu-miR-212-3p, mmu-miR-330-5p, mmu-miR-1907, mmu-miR-466p-5p, mmu-miR-1894-5p, mmu-miR-3059-5p, mmu-miR-221-3p, mmu-miR-879-5p, mmu-miR-344b-3p, mmu-miR-876-5p, mmu-miR-362-5p, mmu-miR-3074-5p, mmu-miR-3961, mmu-miR-5110, mmu-miR-484, mmu-miR-129-5p, mmu-miR-136-5p,
mmu-miR-465c-3p, mmu-miR-466e-5p, mmu-miR-1981-5p, mmu-miR-539-3p, mmu-miR-207, mmu-miR-486a-5p, mmu-miR-875-3p, mmu-miR-547-3p, mmu-miR-374c-5p, mmu-miR-129-2-3p, mmu-miR-320-3p, mmu-miR-802-5p, mmu-miR-804, mmu-miR-29b-1-5p, mmu-miR-3105-3p, mmu-miR-3970, mmu-miR-691, mmu-miR-466i-5p, mmu-miR-142a-5p, mmu-miR-103-3p, mmu-miR-18a-5p, mmu-miR-654-5p, mmu-miR-6901-3p, mmu-miR-5129-5p, mmu-miR-875-5p,
mmu-miR-465a-3p, mmu-miR-693-3p, mmu-miR-375-3p, mmu-miR-465a-5p, mmu-miR-129-1-3p, mmu-miR-1968-5p, mmu-miR-503-5p, mmu-miR-29b-3p, mmu-miR-491-5p, mmu-miR-340-5p, mmu-miR-361-5p, mmu-miR-684, mmu-miR-669d-5p, mmu-miR-504-5p, mmu-miR-532-5p, mmu-miR-339-5p, mmu-miR-34c-5p, mmu-miR-467e-5p, mmu-miR-3106-5p, mmu-miR-466d-3p, mmu-miR-653-5p, mmu-miR-615-5p, mmu-miR-669h-3p, mmu-miR-363-5p, mmu-miR-3062-5p,
mmu-miR-466i-3p, mmu-miR-140-3p, mmu-miR-3095-3p, mmu-miR-150-5p, mmu-miR-329-3p, mmu-miR-717, mmu-miR-219a-5p, mmu-miR-466b-3p, mmu-miR-490-5p, mmu-miR-692, mmu-miR-759, mmu-miR-5101, mmu-miR-344f-5p, mmu-miR-3085-3p, mmu-miR-568, mmu-let-7b-5p, mmu-miR-376b-3p, mmu-miR-511-3p, mmu-miR-1955-5p, mmu-miR-6998-3p, mmu-miR-1906, mmu-miR-101b-3p, mmu-miR-152-3p, mmu-miR-130b-3p, mmu-miR-127-3p,
mmu-miR-541-5p, mmu-miR-764-3p, mmu-miR-322-5p, mmu-miR-3086-5p, mmu-miR-540-3p, mmu-miR-669k-3p, mmu-miR-1933-3p, mmu-miR-155-5p, mmu-miR-290a-5p, mmu-miR-466a-5p, mmu-miR-1946a, mmu-miR-706, mmu-miR-1251-5p, mmu-miR-151-5p, mmu-miR-28c, mmu-miR-682, mmu-miR-34b-5p, mmu-miR-5130, mmu-miR-199a-3p, mmu-miR-466c-3p, mmu-miR-344g-3p, mmu-miR-466a-3p, mmu-miR-466n-3p, mmu-miR-3969, mmu-miR-22-3p,
mmu-miR-34a-5p, mmu-miR-3572-3p, mmu-miR-146a-5p, mmu-miR-7116-3p, mmu-miR-3093-5p, mmu-miR-452-3p, mmu-miR-29c-3p, mmu-miR-3076-5p, mmu-miR-6951-3p, mmu-miR-1198-5p, mmu-miR-200a-3p, mmu-miR-674-5p, mmu-miR-5119, mmu-miR-326-3p, mmu-miR-208b-3p, mmu-miR-448-5p, mmu-miR-6940-3p, mmu-miR-126a-5p, mmu-miR-7578, mmu-miR-20b-5p, mmu-miR-216a-5p, mmu-miR-140-5p, mmu-miR-544-3p, mmu-miR-9-5p, mmu-miR-467f,
mmu-miR-335-3p, mmu-miR-665-3p, mmu-miR-214-3p, mmu-miR-33-5p, mmu-miR-224-5p, mmu-miR-30e-5p, mmu-miR-155-3p, mmu-miR-3473c, mmu-miR-125b-2-3p, mmu-miR-7b-5p, mmu-miR-350-3p, mmu-miR-1190, mmu-miR-465b-5p, mmu-miR-669g, mmu-miR-337-3p, mmu-miR-1983, mmu-miR-669e-5p, mmu-miR-29a-3p, mmu-miR-466n-5p, mmu-miR-760-3p, mmu-miR-466k, mmu-miR-687, mmu-miR-34a-3p, mmu-miR-146b-5p, mmu-miR-134-5p,
mmu-let-7c-5p, mmu-miR-5125, mmu-miR-380-3p, mmu-miR-1962, mmu-miR-10b-5p, mmu-miR-181b-5p, mmu-miR-7231-3p, mmu-miR-681, mmu-miR-181c-3p, mmu-miR-466p-3p, mmu-miR-3971, mmu-miR-324-3p, mmu-miR-188-3p, mmu-miR-5126, mmu-miR-369-3p, mmu-miR-17-5p, mmu-miR-323-3p, mmu-miR-741-3p, mmu-miR-295-3p, mmu-miR-497a-5p, mmu-miR-203-3p, mmu-miR-669m-5p, mmu-miR-7685-5p, mmu-miR-3057-3p, mmu-miR-1956,
mmu-miR-27a-5p, mmu-miR-546, mmu-miR-466m-3p, mmu-miR-3057-5p, mmu-miR-301a-3p, mmu-miR-466l-3p, mmu-miR-15a-5p, mmu-miR-1941-5p, mmu-miR-377-3p, mmu-miR-743b-5p, mmu-miR-222-3p, mmu-miR-3965, mmu-miR-7220-5p, mmu-miR-181c-5p, mmu-miR-465c-5p, mmu-miR-1967, mmu-miR-694, mmu-miR-10a-5p, mmu-miR-27a-3p, mmu-miR-107-3p, mmu-miR-27b-3p, mmu-miR-686, mmu-miR-101a-3p, mmu-miR-3089-5p, mmu-miR-295-5p,
mmu-miR-24-3p, mmu-miR-125b-5p, mmu-miR-3109-3p, mmu-miR-449a-5p, mmu-miR-672-3p, mmu-miR-141-3p, mmu-miR-3084-3p, mmu-miR-23a-3p, mmu-miR-378a-3p, mmu-miR-302b-3p, mmu-miR-376c-3p, mmu-miR-3092-3p, mmu-miR-1258-5p, mmu-miR-3473a, mmu-miR-5112, mmu-miR-206-3p, mmu-miR-296-5p, mmu-miR-493-3p, mmu-miR-3067-5p, mmu-miR-138-5p, mmu-miR-3064-3p, mmu-miR-297a-5p, mmu-miR-466m-5p, mmu-miR-133b-3p, mmu-miR-669h-5p,
mmu-miR-3064-5p, mmu-miR-5626-3p, mmu-miR-291b-3p, mmu-miR-669c-3p, mmu-miR-1249-3p, mmu-miR-1897-3p, mmu-miR-216b-5p, mmu-miR-34b-3p, mmu-miR-466l-5p, mmu-miR-466f, mmu-miR-5113, mmu-miR-743b-3p, mmu-miR-16-5p, mmu-miR-1892, mmu-miR-5098, mmu-miR-467g, mmu-miR-3964, mmu-miR-125a-5p, mmu-miR-485-5p, mmu-miR-327, mmu-miR-466g, mmu-miR-466q, mmu-miR-204-5p, mmu-let-7a-5p, mmu-miR-1941-3p,
mmu-miR-3102-5p, mmu-miR-466e-3p, mmu-miR-669b-5p, mmu-miR-465b-3p, mmu-miR-467h, mmu-miR-466j, mmu-miR-338-3p, mmu-miR-412-3p, mmu-miR-669n, mmu-miR-743a-3p, mmu-miR-132-3p, mmu-miR-2861, mmu-miR-28b, mmu-miR-135a-5p, mmu-miR-10a-3p, mmu-miR-15b-5p, mmu-miR-96-5p, mmu-miR-539-5p, mmu-miR-133a-3p, mmu-miR-669j, mmu-miR-1912-3p, mmu-miR-3091-5p, mmu-miR-3097-3p, mmu-miR-1187, mmu-miR-470-5p,
mmu-miR-668-3p, mmu-miR-1928, mmu-miR-148a-3p, mmu-miR-384-5p, mmu-miR-208a-3p, mmu-miR-144-3p, mmu-miR-876-3p, mmu-miR-300-3p, mmu-miR-1964-5p, mmu-miR-3963, mmu-miR-669m-3p, mmu-miR-450b-5p, mmu-miR-677-5p, mmu-miR-466d-5p, mmu-miR-202-3p, mmu-miR-882, mmu-miR-421-3p, mmu-miR-200b-3p, mmu-miR-291b-5p, mmu-miR-143-3p, mmu-miR-467b-5p, mmu-miR-126a-3p, mmu-miR-106a-5p, mmu-miR-5114, mmu-miR-323-5p,
mmu-miR-1192, mmu-miR-186-5p, mmu-miR-466o-3p, mmu-miR-343, mmu-miR-181d-5p, mmu-miR-130a-3p, mmu-miR-7a-5p, mmu-miR-26b-5p, mmu-miR-5135, mmu-miR-195a-5p, mmu-miR-292a-5p, mmu-miR-3093-3p, mmu-miR-7025-5p, mmu-miR-24-2-5p, mmu-miR-298-5p, mmu-miR-673-5p, mmu-miR-3472, mmu-miR-1960, mmu-miR-30a-5p, mmu-miR-431-5p, mmu-miR-675-3p, mmu-miR-135a-2-3p, mmu-miR-1199-5p, mmu-miR-1b-5p, mmu-miR-1a-3p,
mmu-miR-26a-5p, mmu-miR-153-3p, mmu-miR-709, mmu-miR-5120, mmu-miR-139-3p, mmu-miR-294-3p, mmu-miR-5133, mmu-miR-93-5p, mmu-miR-365-3p, mmu-miR-106b-5p, mmu-miR-139-5p, mmu-miR-3087-3p, mmu-miR-182-5p, mmu-miR-3082-3p, mmu-miR-1897-5p, mmu-miR-291a-3p, mmu-miR-199a-5p, mmu-miR-297c-5p, mmu-miR-346-5p, mmu-miR-124-5p, mmu-miR-3090-3p, mmu-miR-1948-3p, mmu-miR-3086-3p, mmu-miR-669f-3p, mmu-miR-3470a,
mmu-miR-294-5p, mmu-miR-590-3p, mmu-miR-1971, mmu-miR-698-3p, mmu-miR-5107-5p, mmu-miR-137-3p, mmu-miR-363-3p, mmu-miR-125a-3p, mmu-miR-374b-5p, mmu-miR-3061-3p, mmu-miR-466h-5p, mmu-miR-3473d, mmu-miR-3108-5p, mmu-miR-1198-3p, mmu-miR-344f-3p, mmu-miR-181a-5p, mmu-miR-3078-5p, mmu-miR-494-3p, mmu-miR-105, mmu-miR-497b, mmu-miR-200c-3p, mmu-miR-19b-3p, mmu-miR-384-3p, mmu-miR-24-1-5p, mmu-miR-712-5p,
mmu-miR-92a-3p, mmu-miR-3060-3p, mmu-miR-590-5p, mmu-miR-381-3p, mmu-miR-455-3p, mmu-miR-672-5p
